ELF5 (E74 like ETS transcription factor 5)
Homo sapiens, ChEA3 tissue library, liver

Content: genes co-expressed with the factor in samples of this tissue

Co-expressed genes (300):
RP11-1084J3.1, RP6-186E3.1, ST13P19, RP13-395E19.2, OR52H1, LCN15, AC000077.2, CYP2W1, RP11-2L13.1, PRAMEF20, DNAH17, GFAP, SPATA16, ATP5F1AP4, LEUTX, KLHL14, RP11-736I10.2, RP11-356I18.1, RP11-580J4.1, SLC4A11, CRLF1, RP11-760D2.10, SSX14P, YBX1P9, AC018463.5,
RP11-3D23.1, RP11-521P1.1, RP1-136J15.1, DUX4L46, CTD-2620I22.2, KIF4CP, UNC45B, RP11-63A23.2, C20orf204, C12orf42, S100A7P3, HSPB3, MEIOSIN, HOXD1, RP11-178C3.6, RP11-344E13.1, EEF1A1P21, OR5M8, WASF4P, PYDC2, CPSF4L, RFC5P1, LARP7P4, PHB1P18, AP000351.13,
SCN10A, BPIFC, OR10K2, DHRS2, MTND5P21, PGBDF, PIEZO1P2, NXF4, KRT18P35, SPO11, RPL17P40, ACTR3BP2, APOOP5, RP4-633I8.3, SNX5, RPS7P7, AC111200.7, AC009299.5, RP11-864N7.1, OR7E94P, TMEM31, RPEP3, TMEM59L, EIF4A1P8, YBX1P6,
XRCC6P4, GAPDHP57, RPS4XP19, RPL7P53, CTD-2060C23.1, RPS3AP30, TLR10, RP11-252C24.2, NUP58P1, FRG2MP, RP11-35D5.4, OR5J1P, RP11-780M14.1, SPATA31D3, CDC27P2, RPS10P21, RP11-534L6.3, RP11-1348G14.7, OR4C48P, PGAM1P13, AC018880.1, SQSTM1P1, OR4C10P, C10orf120, OR4K3,
RP11-40H19.1, CLPTM1LP1, RP11-192B18.1, OR4C45, GS1-466O4.3, RP11-15J23.1, PLP1, TRBV22-1, AC062016.3, RP11-305A4.5, CTD-2062O1.1, PHKG1P4, TRBV7-1, RP11-183K14.1, CTD-2325K12.1, SPATA31D4, CTC-499B15.1, LL22NC03-23C6.12, RP1-8B22.2, RP11-781E19.1, KRTAP19-4, OR4A40P, OR4A50P, CST9LP1, RP11-617O8.1,
RP11-686D22.2, ZNF736P1Y, KB-1125A3.13, OR52R1, RP5-884C9.3, PRAMEF30P, CYCSP44, TAS1R1, OR10G8, PIGPP3, VN1R17P, ENSAP3, LDLRAD1, NDUFA12P1, RP11-90P16.2, RPL7P54, HMGB1P28, RPS15AP3, RP11-398A8.1, RANP5, SVBP, HNRNPA1P1, NXT1P1, ELOCP32, ACSBG1,
EEF1B2P8, TOMM22P6, NDUFS5P3, SNRPCP2, RP3-340B19.2, DPRXP7, MAGEA7P, RP1-21P18.1, AC092638.2, CTD-2090I13.3, RP4-680D5.4, UQCRC2P1, NRBF2P3, SETP8, OR52P2P, SIGLECL1, LL22NC03-24A12.8, RP11-68L18.2, AC018634.9, BNIP3P22, OR2A25, CACNA2D4, RP11-64C12.3, MYBPHL, OR10G7,
ELOCP3, COX6CP11, RPL31P47, MAGEB3, RP1-199H16.6, GRXCR2, CLCN3P1, ARL2BPP6, RP11-19N8.6, CTC-523E23.10, OR10G3, TEDDM2P, RP11-138H8.4, RNFT1P3, OR5H8, RP11-386B1.1, PRL, RP11-329N22.2, RP11-128A6.3, ELSPBP1, ACTR3P3, TRAV24, MRPS16P2, CAMKMT, AC007394.3,
ATF1P1, KRT18P56, RPSAP7, RPS3AP49, AC008984.6, SEC14L5, DPPA5P2, RP11-598D12.5, CTD-2324A24.2, LYLDT1, CTAGE1, CTB-60E11.11, RP11-537H15.4, CTD-2410N18.5, IGKV1D-43, RP1-197J16.1, AHCYP4, TRPM1, RNASE8, AC006499.2, AC005740.4, TMEM221, VTI1BP1, IFNWP5, TPM3P2,
GABRA6, H2BW1, KYNUP2, SNRPCP6, CTD-2593A12.2, SUMO2P13, RP11-296E7.1, DEFT1P2, RP11-507D14.4, HIGD2B, AC006116.22, RP11-601H16.1, RP11-320N7.1, RP11-69M1.3, RP11-252I14.1, TRBV14, CLRN1, PPIAL4D, CLUHP6, AWAT2, DLX6, ASS1P5, RP11-69M1.4, RP11-59H1.1, RP11-404F10.6,
MTND2P16, RPL5P9, AMD1P3, GUSBP5, RP11-179H18.5, GAPDHP15, NPM1P39, TOPAZ1, PHKG1P2, RP11-83M16.1, OR11Q1P, ZSWIM5P3, GCNT2P1, CH17-333M13.1, CTD-2593A12.3, RP11-156G14.6, OGFOD1P1, RP13-395E19.4, CTD-2557P19.4, C20orf144, CT45A7, PLA2G2E, CPA5, RP11-956A19.1, ZNF519P1,
Z95114.7, RP11-342L8.2, CTC-559E9.6, RP11-366L18.1, AC005300.5, GPR21, ZPBP2, C8orf74, GLIPR1L2, DUX4L51, CA6, RP11-160H12.3, SPATA3, RP1-217P22.2, RP11-420K14.2, GUSBP10, ARF4P1, RP11-700F16.2, ANKRD30BP1, HNF4GP1, PADI4, PRDM14, BRD7P1, BMS1P11, RP11-47F1.1
